Relations of Homo sapiens COQ5 in curated interaction databases, through Pathway Commons

COQ5 interacts with AARS2 (BioGRID) [PMID 34079125]; ALDH3B1 (BioGRID) [PMID 33961781]; ALOX12B (BioGRID) [PMID 33961781]; APLNR (BioGRID) [PMID 33961781]; AUH (BioGRID) [PMID 32877691]; AVPR2 (BioGRID) [PMID 33961781]; BCKDHA (BioGRID) [PMID 27499296]; C1QBP (BioGRID) [PMID 32877691]; CACNG4 (BioGRID) [PMID 26186194, 33961781]; CCDC90B (BioGRID) [PMID 32877691]; CD70 (BioGRID) [PMID 33961781]; CD80 (BioGRID) [PMID 33961781]; CFTR (IntAct) [PMID 36012204]; CLEC16A (BioGRID) [PMID 36538041]; CLPX (BioGRID) [PMID 27499296]; CMKLR1 (BioGRID) [PMID 33961781]; COQ3 (BioGRID) [PMID 27499296]; COQ4 (BioGRID) [PMID 25152161, 27499296]; COQ6 (BioGRID) [PMID 27499296]; COQ7 (BioGRID) [PMID 27499296]; COQ8A (BioGRID) [PMID 26344197, 27499296]; COQ8B (BioGRID) [PMID 27499296]; COQ9 (BioGRID) [PMID 27499296]; CS (BioGRID) [PMID 32877691, 34079125]; DNAJA3 (BioGRID) [PMID 33957083].
COQ5 interacts with DNAJC15 (BioGRID) [PMID 33957083]; DNAJC19 (BioGRID) [PMID 33957083]; DNAJC30 (BioGRID) [PMID 33957083]; DPEP1 (BioGRID) [PMID 33961781]; EGLN3 (BioGRID) [PMID 26972000]; EXD2 (BioGRID) [PMID 32877691]; EYA4 (BioGRID) [PMID 27432908]; FAM174A (IntAct/BioGRID) [PMID 28514442, 33961781]; FASTKD5 (BioGRID) [PMID 32877691]; FPR1 (BioGRID) [PMID 33961781]; GATD3 (BioGRID) [PMID 32877691]; GFM1 (BioGRID) [PMID 32877691]; GFM2 (BioGRID) [PMID 32877691]; GPR17 (BioGRID) [PMID 33961781]; GPR45 (BioGRID) [PMID 33961781]; GTPBP8 (BioGRID) [PMID 33961781]; HAL (BioGRID) [PMID 33961781]; HINT2 (BioGRID) [PMID 32877691]; HNF4A (BIND) [PMID 14988562]; HSCB (BioGRID) [PMID 33957083]; HSPD1 (BioGRID) [PMID 33961781]; IGHM (BioGRID) [PMID 33961781]; IMMP2L (IntAct/BioGRID) [PMID 31617661]; JMJD6 (BioGRID) [PMID 33684176]; L2HGDH (BioGRID) [PMID 27499296].
COQ5 interacts with LRPPRC (BioGRID) [PMID 32877691]; LRRC25 (BioGRID) [PMID 33961781]; MAS1 (BioGRID) [PMID 33961781]; MCUR1 (BioGRID) [PMID 32877691]; MDH2 (BioGRID) [PMID 32877691]; METTL15 (BioGRID) [PMID 32877691]; METTL17 (BioGRID) [PMID 32877691]; MFSD4A (BioGRID) [PMID 33961781]; MRPL18 (BioGRID) [PMID 27499296]; MRPL58 (BioGRID) [PMID 32877691]; MRPS35 (BioGRID) [PMID 27499296]; MTERF3 (BioGRID) [PMID 32877691]; MTG2 (BioGRID) [PMID 32877691]; MTIF2 (BioGRID) [PMID 32877691]; MTRF1 (BioGRID) [PMID 32877691]; MTRF1L (BioGRID) [PMID 32877691]; NCCRP1 (BioGRID) [PMID 33961781]; NPTN (BioGRID) [PMID 33961781]; NPY2R (IntAct/BioGRID) [PMID 28514442, 33961781]; NXF1 (BioGRID) [PMID 22658674]; OTC (BioGRID) [PMID 32877691]; PDHA1 (BioGRID) [PMID 34079125]; PDK1 (IntAct/BioGRID) [PMID 29568061]; PLEKHA4 (BioGRID) [PMID 31091453]; PMPCA (BioGRID) [PMID 32877691].
COQ5 interacts with PMPCB (BioGRID) [PMID 27499296]; POLDIP2 (BioGRID) [PMID 27499296]; PTPMT1 (BioGRID) [PMID 27499296]; PYURF (BioGRID) [PMID 27499296]; RMND1 (BioGRID) [PMID 32877691]; SCN2B (BioGRID) [PMID 26186194]; SERPINB3 (BioGRID) [PMID 33961781]; SHANK3 (IntAct/BioGRID) [PMID 21653829]; SLC13A1 (BioGRID) [PMID 18407958]; SLC18A2 (BioGRID) [PMID 33961781]; SPRYD4 (BioGRID) [PMID 27499296]; SSBP1 (BioGRID) [PMID 32877691]; TBRG4 (BioGRID) [PMID 32877691]; TEFM (BioGRID) [PMID 32877691]; TRAP1 (BioGRID) [PMID 34079125]; TRUB2 (BioGRID) [PMID 32877691]; TSFM (BioGRID) [PMID 32877691]; VSIG1 (IntAct/BioGRID) [PMID 28514442, 33961781].
COQ5 is affected by FAD(3-) (IntAct) [PMID 14681455]; iron cation (IntAct) [PMID 14681455].
COQ5 is in a complex with COQ3 (IntAct) [PMID 14681455]; COQ4 (IntAct) [PMID 14681455]; COQ6 (IntAct) [PMID 14681455]; COQ7 (IntAct) [PMID 14681455]; COQ9 (IntAct) [PMID 14681455].